Metiamide Action Pathway
Homo sapiens, PathWhiz, Enrichment Map gene sets

Identifier: PW000712

Genes (10):
- CA1 (carbonic anhydrase 1)
- CHRM3 (cholinergic receptor muscarinic 3)
- SST (somatostatin)
- ATP4B (ATPase H+/K+ transporting subunit beta)
- ATP4A (ATPase H+/K+ transporting subunit alpha)
- SSTR4 (somatostatin receptor 4)
- CCKBR (cholecystokinin B receptor)
- CLIC2 (CLIC family member 2)
- HRH2 (histamine receptor H2)
- GAST (gastrin)
